regulation of translational termination (GO:0006449)
Homo sapiens, miEAA, GO Annotations indirect mature

microRNAs (103):
hsa-let-7b-5p hsa-miR-106b-5p hsa-miR-125b-5p hsa-miR-128-3p hsa-miR-1281 hsa-miR-1297 hsa-miR-1298-5p hsa-miR-1304-3p hsa-miR-1306-5p hsa-miR-1307-3p hsa-miR-1343-3p hsa-miR-155-5p hsa-miR-17-5p hsa-miR-1827 hsa-miR-183-5p hsa-miR-186-5p hsa-miR-18a-3p hsa-miR-1910-3p hsa-miR-1976 hsa-miR-204-5p hsa-miR-205-3p hsa-miR-205-5p hsa-miR-20a-5p hsa-miR-20b-5p hsa-miR-211-5p
hsa-miR-218-5p hsa-miR-222-3p hsa-miR-23a-5p hsa-miR-23b-5p hsa-miR-2682-5p hsa-miR-26a-5p hsa-miR-26b-5p hsa-miR-302c-5p hsa-miR-302f hsa-miR-30a-5p hsa-miR-3159 hsa-miR-34a-5p hsa-miR-34b-5p hsa-miR-361-5p hsa-miR-3613-3p hsa-miR-3614-5p hsa-miR-3672 hsa-miR-3686 hsa-miR-374c-3p hsa-miR-375-3p hsa-miR-383-3p hsa-miR-423-3p hsa-miR-4275 hsa-miR-4279 hsa-miR-4284
hsa-miR-4287 hsa-miR-4465 hsa-miR-4485-5p hsa-miR-449c-5p hsa-miR-4635 hsa-miR-4638-5p hsa-miR-4649-3p hsa-miR-4668-5p hsa-miR-4685-3p hsa-miR-4722-3p hsa-miR-4736 hsa-miR-4772-3p hsa-miR-4786-5p hsa-miR-483-3p hsa-miR-485-5p hsa-miR-494-3p hsa-miR-5088-3p hsa-miR-5197-5p hsa-miR-519d-3p hsa-miR-552-5p hsa-miR-5571-5p hsa-miR-576-3p hsa-miR-615-3p hsa-miR-6500-3p hsa-miR-6511a-5p
hsa-miR-6513-3p hsa-miR-653-5p hsa-miR-660-3p hsa-miR-6727-3p hsa-miR-6741-3p hsa-miR-6742-3p hsa-miR-6747-3p hsa-miR-6753-3p hsa-miR-6783-3p hsa-miR-6791-3p hsa-miR-6801-5p hsa-miR-6808-5p hsa-miR-6829-3p hsa-miR-6832-3p hsa-miR-6852-5p hsa-miR-6864-3p hsa-miR-6884-5p hsa-miR-6890-3p hsa-miR-6893-5p hsa-miR-7107-3p hsa-miR-7160-5p hsa-miR-769-5p hsa-miR-7977 hsa-miR-8055 hsa-miR-873-5p
hsa-miR-93-5p hsa-miR-939-3p hsa-miR-940
